Gene list: Proteasome component (PCI) domain
Species: Caenorhabditis elegans
Database: WormEnrichr library InterPro Domains 2019
Set type: genes whose proteins contain a domain or belong to a family

Genes (15):
- cif-1 (COP9/Signalosome and eIF3 complex-shared subunit 1)
- eif-3.L (Eukaryotic translation initiation factor 3 subunit L)
- eif-3.C (Eukaryotic translation initiation factor 3 subunit C)
- rpn-6.1 (putative 26S proteasome regulatory subunit rpn-6.1)
- egl-45 (Eukaryotic translation initiation factor 3 subunit A)
- rpn-6.2 (putative 26S proteasome regulatory subunit rpn-6.2)
- rpn-7 (26S proteasome non-ATPase regulatory subunit 6)
- csn-1 (COP9 signalosome complex subunit 1)
- csn-3 (COP9 signalosome complex subunit 3)
- eif-3.E (Eukaryotic translation initiation factor 3 subunit E)
- csn-4 (COP9 signalosome complex subunit 4)
- rpn-3 (26S proteasome non-ATPase regulatory subunit 3)
- csn-2 (COP9 signalosome complex subunit 2)
- eif-3.K (Eukaryotic translation initiation factor 3 subunit K)
- rpn-12 (26S proteasome non-ATPase regulatory subunit 8)
